Factor: wds (will die slowly)
Species: Drosophila melanogaster
Database: ChIP-Atlas target genes
Method: ChIP-seq peaks within 1 kb of the transcription start site, averaged over public experiments; at most 1,000 genes are listed

Genes ranked by mean peak score (1000):
ORY, RpL36A, Megf8, RpS15, CG4927, RpS7, Anp, Oda, CCT5, RpL26, CG3902, RpL10, RpL12, RpS9, dom, CG30394, eEF2, RpS23, RpLP1, CG13690, CG11885, bys, RpS6, RpL31, CG12929,
Sf3b3, CG42553, CG14837, ctrip, CG43711, ro, T48, Marf1, ec, CG42788, CG3430, CG13775, psq, HIP, Fhos, Srp54k, Gen, Tsp42Ea, CG30159, Socs36E, CG17681, Tlk, Rala, Atxn7, Spn,
trbd, dmt, Vha68-2, CG8034, nemy, mld, Hrb87F, B52, dikar, Muc30E, Mpcp2, CG43246, trh, Gdap2, ftz-f1, TER94, Cdc5, CG1233, MtnA, CG8500, CG13912, mRpL11, HtrA2, N, mthl10,
RpL30, Muc26B, PolrMT, Cbl, CG14339, CG33170, CG33169, RpS19b, CG5854, Pgant6, ocm, RpL23A, CG10479, Aps, Rtca, CG4199, kuz, Galphai, B4, sgll, His2B:CG33876, His2B:CG33874, His2B:CG33872, His2A:CG33859, His2A:CG33856,
His2A:CG33853, CG2993, RpL41, NaCP60E, HIP-R, vas, solo, TfIIS, galectin, Unc-115a, RpS26, ecd, Ugt316A1, Sfxn2, CG13806, mRpL13, CG10602, Wdr62, vig, CG32195, srp, cno, RpL23, CG13531, trc,
RpL15, CG32221, bab2, CG8314, sowah, smg, Nup44A, Nelf-A, CG5087, CG3337, ACC, Vha55, Snx3, CG31522, Meltrin, CG10011, CG33230, CG13926, ABCB7, lace, jing, Ufd1, NaPi-III, dve, Glyp,
CG4259, dre4, rno, mri, Cyfip, RpL14, Nelf-E, Fkbp39, nanos, Uba1, CG11779, primo-2, primo-1, Argp, mlt, ebd1, shn, Tpi, RpL32, Eip75B, CG7943, CG18011, pHCl-1, Atpalpha, Akt,
Eip74EF, PAN3, CG8306, CG32486, Eip78C, RpS8, CG15514, CG14448, Alg3, CG3349, CG2811, RpL34b, CG8132, CG3407, csw, Rtnl1, PAN2, AIMP1, AGO2, mfr, Tsp66E, Fib, CG3085, cib, msn,
RpL8, Nuak, CG11145, CG3358, Dronc, CG6685, Sox14, apt, CG7017, CG6073, CG30184, RpS28a, RpS20, RpL7, Ripalpha, Mgat2, L2HGDH, HmgZ, CG17271, CG10431, Axn, Men-b, CG6051, CG11050, snRNP-U1-C,
gukh, CG3626, RpL11, rho, pdm3, CG1894, nero, CG1910, ced-6, ttk, Snp, CG13501, px, pst, mthl14, mRpL53, Sec63, Exn, E(bx), CG33155, CG11362, AGO1, Hsp70Ba, mTTF, Fitm,
AlaRS-m, Lrch, CLIP-190, CG6282, CG5989, Ltn1, CG9300, CG13917, drongo, CG11788, CG10444, ph-d, cindr, prage, RpS3A, Adar, CG12115, CG12057, fwd, CG8180, eIF2Bepsilon, Ocrl, CG2924, Myd88, His1:CG33813,
His1:CG31617, lmgB, lmgA, Sirup, CG7227, COX7AL2, CG17834, galla-1, exu, kcc, Psc, Nap1, Mapmodulin, Lac, Ilk, His4:CG33909, His4:CG33905, His4:CG33903, His4:CG33901, His4:CG33889, His4:CG33887, His4:CG33885, His4:CG33883, His4:CG31611, His3:CG33866,
His3:CG33863, His3:CG33860, His3:CG33857, His3:CG33854, His3:CG33851, His3:CG33848, His3:CG33845, His3:CG33842, His3:CG33839, His3:CG33836, His3:CG33833, His3:CG33830, His3:CG33827, His3:CG33824, His3:CG33821, His3:CG33818, His3:CG33815, His3:CG33812, His3:CG33809, His3:CG33806, His3:CG33803, His3:CG31613, Trmt112, pzg, p38b,
CG9008, CG12974, Gp150, CG5292, CG4496, CG12054, ATPsynC, eRF3, SC35, Indy, Gug, CG6983, agt, Ptx1, LeuRS-m, InR, Dhc64C, rgr, fal, Spec2, RpL13A, Pglym78, Lnpk, Dph4, CG11882,
zf30C, TyrRS-m, CG3589, CG31637, CG17544, CG9175, mus301, Setx, Svil, dl, osp, CG3548, CG15877, ATPsynF, jvl, eff, Adss, Mmp1, CG6785, CG6770, Zip99C, Pgk, CG34133, Bacc, CG9171,
ema, Su(z)2, RpL22, OXA1L, Gbeta76C, CG8765, senju, eIF3h, Sesn, MCU, E2f1, CG46429, stwl, CG3919, CASK, chrb, Snoo, shot, sgl, BTBD9, Atg8a, qm, Srp19, eyg, Mondo,
Men, mura, RnpS1, Mcr, Bsg, ap, CG6006, wech, del, yem, RpS21, L, Ctl2, CG3104, ph-p, Mettl3, KrT95D, cue, Polr2F, Psa, Orc4, CG12849, larp, Nedd4, CG31223,
l(2)34Fd, RpS4, Rab14, PolA2, CG31064, Capr, mtd, Nf-YB, LanA, Cht2, CG8001, CG11964, CG10462, mub, Mhcl, sra, aop, Tsc1, GatB, CG6465, Bin1, hppy, Pex11, CG8320, lectin-22C,
fl(2)d, egl, Su(dx), CG13560, CG13339, wun, gudu, boca, alt, Vps13, CG7655, CG5149, Baldspot, betaTub60D, PDCD-5, MED10, Hsc20, CG34117, CG31798, yuri, mts, moody, RpL27A, Rack1, Tsp86D,
SelR, ERR, Dr, Atg18a, aqz, Dis3, CG5953, Rrp5, Pde8, CG7692, tara, eEF1alpha1, Uch-L5, Tmhs, Jarid2, Aprt, AdipoR, stx, ras, Prosbeta3, Ppcs, Iru, Tfb5, Git, Elp2,
CG31917, opa, CG4611, CG2519, CG10674, rdgBbeta, Rsph1, CG3631, Mgat3, egg, bol, Snx16, Lcp9, Dhpr, CG4984, CG4975, CG3594, chn, caly, Lipt1, CG44242, CG42837, puml, TTLL12, Spt20,
Dh44-R2, CG15531, Syn2, CG6254, CG5674, unk, Ythdc1, Sym, RpL19, Madm, Kebab, CycT, BNIP3, CG3776, CG12010, Adk3, wapl, mmy, koko, Wdr37, sturkopf, Herc4, zip, uzip, Polr1D,
conv, Sps1, P5cr-2, CG5823, mus201, Sfmbt, D12, Chrac-14, CG6345, CG5439, CG43925, pnr, eEF1gamma, Vha44, Hmgs, CG4186, CG4074, CG34130, CG14505, CG10038, Bet5, Sox100B, LRR, Coq9, CG30496,
Polr1E, kat80, br, UQCR-C1, Prosalpha4, CycC, CG30122, sgg, CG17746, colt, Hydr1, HINT1, CG31122, CG18659, CG10864, jumu, Ubi-p63E, Rabex-5, PH4alphaEFB, UQCR-Q, Traf4, Naa80, MED6, Diap1, pico,
Usp32, Tpst, Top1, Rab8, Nup205, NUCB1, CG7029, CG46311, CG4612, CG42810, CG42680, Brca2, Act79B, Tsp42Ee, Tsp42Ed, Su(Tpl), Prp3, Mi-2, alpha-Catr, CG16787, sty, tko, l(2)k09022, CG7394, CG3764,
RpL24-like, CG5276, C15, Tango5, Sgs1, Osbp, Mtap, Gdi, CG6550, wdp, mu2, Sirt2, Hr39, Dlg5, Ctr9, Cnb, CG4970, CG4360, CG31626, Nt5a, CG13896, spag, jim, Trp1, Fsn,
Dp, DnaJ-60, CheB93b, CG5721, CG42568, yata, DCTN4-p62, CG12163, CAP, ATPsyngamma, nclb, HIPP1, CG3634, CG30016, CG30015, CG10321, atl, alphaTub84B, Wsck, Tailor, SCaMC, whd, inv, Sras, Sfxn1-3,
ScsbetaG, CG42524, robo2, pkaap, crp, Myo31DF, Galk, CG9018, CG6094, CG12818, Bruce, ACXD, Usp5, RhoGEF3, PAPLA1, BtbVII, roq, pan, en, Dpit47, superdeath, Alg13, CG10600, Adf1, l(3)L1231,
klar, CG7991, BORCS6, zpg, r-l, qless, plx, park, mRpL32, dmrt93B, dati, Taf1, Shmt, RpS29, RpL37-1, Rexo5, Rab23, Ntmt, MFS10, Hacd2, CG9932, CG5359, peo, CG3726, Targ3,
CG32638, CG15717, arm, Ufl1, Idi, CG4592, CG1943, AP-2sigma, unc-5, eIF3f1, Tpc1, Tm1, Muc96D, pr, neb, Rop, Ras64B, Jasper, CG15528, CG1227, Dtwd2, AGBE, mRpL47, imd, Kal1,
Kdm3, Eaf, Dp1, CG8176, msl-1, beag, bbg, RIOK2, GlnRS, CG10336, Ada, mor, Vti1b, Vps2, Vha100-2, Spn88Eb, Tcs5, Mau2, Hel89B, Exo84, CNBP, CHMP2B, CG9849, CG8155, CG6766,
CG14671, CG12746, Arf6, Lar, CG11601, yrt, wuho, unc-104, p23, mRpS11, hth, fy, emb, eIF4H1, eEF1beta, dsd, bark, alph, Ubc6, Tusp, Top3beta, RpL17, Psi, Ns1, Cpsf6,
CG6511, CG34015, CG33453, CG32022, CG31041, CG30089, CG17712, CG17648, mRpS21, bic, Sgt, Golgin245, GlcAT-S, Droj2, CG3894, CG31957, CG17574, CG14810, CG12848, BicD, ppk8, Patj, CG32267, CG30020, CG14971,
crol, Reph, Mvl, CG8892, CG4238, CG34126, CG14762, lola, Sap47, RpS11, Hph, milt, frtz, comm2, asrij, YME1L, Sin1, Rca1, REPTOR, ITP, CG6962, CG31368, CG17385, RpS16, Rac1,
HPS1, Ciao1, Acat2, CG4294, dock, crc, TAF1B, Inx3, Invadolysin, Frl, CG3862, CG31974, CG13484, CG11454, Atx2, pk, Cdc14, aux, Spt3, Ric, LanB1, IP3K2, Gycalpha99B, Etf-QO, Esyt2,
DCAF12, CG9590, CG9062, CG7582, Cftr, CG4884, CG4293, CG34253, Dpm3, CG31516, CG1907, CG1764, CG13784, CG13220, CG1142, Ip6k, Atet, Asph, Appl, kel, bs, bip1, Toll-7, RpLP0, IntS14,
Idh3b, CG7130, CG5080, CG46385, CG30344, CG30338, CG2321, CG2006, CG1902, Pss, Ziz, Rs1, RagC-D, Pi3K59F, Obp28a, Nubp2, Abl, mRpL48, CG17660, stg, Rho1, Pex5, Idh, His2B:CG33910, His2B:CG33908,
His2B:CG33906, His2B:CG33904, His2B:CG33902, His2B:CG33900, His2B:CG33898, His2B:CG33896, His2B:CG33894, His2B:CG33892, His2B:CG33890, His2B:CG33888, His2B:CG33886, His2B:CG33884, His2B:CG33882, His2B:CG33880, His2B:CG33878, His2B:CG33870, His2A:CG33865, His2A:CG33862, His2A:CG33850, His2A:CG33847, His2A:CG33844, His2A:CG33841, His2A:CG33838, His2A:CG33835, His2A:CG33832,
His2A:CG33808, CG9436, CG8414, CG3788, CG14803, CG11883, Spps, Sin3A, SREBP, Gyf, Gyc76C, CG42637, CG32407, CG13609, PXo, cnn, Golgin97, beta4GalNAcTB, Top2, Itpr, EcR, Cpsf100, CG10026, fry, ash1,
Taf6, FBXO11, E(spl)m3-HLH, CG6424, CG46315, CG16717, wdb, sns, sd, rho-7, otp, msi, kay, bcd, Sgs3, Mob2, HDAC6, Epg5, Eno, CaMKII, CG9114, CG8298, CG7512, CG32425, CG31937
